Organism: Homo sapiens
Source: Enrichr library Rummagene signatures
Set type: gene sets mined from supplementary tables of open-access papers
Resource: https://rummagene.com/

Labelled up (14):
MAGOH, MAGOHB, XPO1, NXT2, NUP42, NUP43, NCBP1, EIF2S2, PAIP1, NUP133, NUP160, NUP155, NUP107, UPF2

Gene list: PMC5752532-oncotarget-08-109436-s004.xlsx-CIN Vs Normal-up-RNA Transport
Study: PMC5752532
